Cancer stem-like cell, Undefined, Gastric Cancer
Mus musculus, CellMarker 2.0

Papers: miR-106b modulates cancer stem cell characteristics through TGF-beta/Smad signaling in CD44-positive gastric cancer cells. Laboratory investigation; a journal of technical methods and pathology 2014 (PMID 25286029)
Tissue: Undefined
Condition: Gastric Cancer

Marker genes (1):
- Cd44 (CD44 antigen): experiment (PMID 25286029)
